GO term: beta-N-acetylglucosaminylglycopeptide beta-1,4-galactosyltransferase activity
Species: Rattus norvegicus
Database: Gene Ontology annotations
Description: Catalysis of the reaction: UDP-galactose + N-acetyl-beta-D-glucosaminylglycopeptide = UDP + beta-D-galactosyl-(1->4)-N-acetyl-beta-D-glucosaminylglycopeptide.
Identifier: GO:0003831
Parent terms: is a UDP-galactosyltransferase activity
Aspect: molecular function
Evidence codes: IEA electronic annotation; ISO sequence orthology; ISS sequence or structural similarity

Genes annotated directly (6):
- B4galt1 (beta-1,4-galactosyltransferase 1): enables, IEA; ISS; ISO
- B4galt4 (beta-1,4-galactosyltransferase 4): enables, IEA; ISO
- B4galt7 (beta-1,4-galactosyltransferase 7): enables, ISO
- B4galt3 (beta-1,4-galactosyltransferase 3): enables, IEA; ISS; ISO
- Wdfy3 (WD repeat and FYVE domain containing 3): enables, ISO
- B4galt2 (beta-1,4-galactosyltransferase 2): enables, ISO
